Organism: Mus musculus
Source: RegNetwork

Targets (4):
Kras, Hras, Nras, Ndn

Regulator: Ncoa4 (nuclear receptor coactivator 4)
